Panel: Fetal anomalies (part 4 of 9)
Species: Homo sapiens
Database: PanelApp Australia gene panels (green: diagnostic grade; amber: borderline; red: low evidence)
Description: The Fetal Anomalies panel is intended to be used in the prenatal setting where multidisciplinary review (e.g. clinical geneticist, maternal-fetal medicine specialist, genetic pathologist, clinical scientist, paediatric subspecialist) considers a monogenic disorder is likely based on the presenting clinical features. It can also be used to direct analysis as part of fetal molecular autopsy. Common example clinical indications include: • Multiple structural anomalies • Suspected skeletal dysplasias (IUGR of placental origin should be excluded) • Large echogenic kidneys (in the absence of ureter or bladder outlet obstruction) • Major CNS abnormalities (excluding neural tube defects) • Multiple contractures (excluding isolated bilateral talipes) • Nuchal translucency of greater than 6.5mm plus another anomaly (that can include a minor finding) • Isolated non-immune fetal hydrops (detected at or after the routine 18-20-week scan in the second or third trimesters), defined as fluid/oedema in at least two compartments (e.g. skin, pleural, pericardial or ascites). Chromosomal microarray is strongly recommended prior to genomic testing. More targeted panels such as Hydrops, Ventriculomegaly, Arhthrogryposis are also available. This panel is based on a targeted virtual gene panel for developmental disorders developed by the PAGE (Prenatal Assessment of Genomes and Exomes) group, Lord et al 2019, and subsequent refinement by Genomics England/NHS Genomic Medicine Service. It incorporates panels used in the Melbourne Genomics Perinatal Molecular Autopsy study.

Genes on the panel, continued:
- SALL4: green, (monoallelic; Duane-radial ray syndrome, MIM# 607323; MONDO:0011812)
- COPB1: red, (biallelic; Baralle-Macken syndrome, MIM# 619255; Severe intellectual disability)
- MACF1: green, (monoallelic; Lissencephaly 9 with complex brainstem malformation, MONDO:0032677; Lissencephaly 9 with complex brainstem malformation, OMIM:618325) PMID:30471716
- NUP88: green, (biallelic; Fetal akinesia deformation sequence 4, MONDO:0100104; Fetal akinesia deformation sequence 4, OMIM:618393) PMID:30543681
- ZNF668: amber, (biallelic; Neurodevelopmental disorder with poor growth, large ears, and dysmorphic facies, MIM# 620194) PMID:26633546
- FUT8: green, (biallelic; Congenital disorder of glycosylation with defective fucosylation 1, OMIM:618005; Congenital disorder of glycosylation with defective fucosylation 1, MONDO:00207) PMID:29304374
- IGHMBP2: green, (biallelic; Neuronopathy, distal hereditary motor, type VI MIM#604320; SMA with respiratory distress, SMARD1) PMID:14681881 PMID:23560007
- SCNN1A: green, (both monoallelic and biallelic; Pseudohypoaldosteronism, type I - MIM#264350)
- DOK7: green, (biallelic; Myasthenic syndrome, congenital, 10, MIM# 254300; Fetal akinesia deformation sequence 3, MIM# 618389) PMID:16917026 PMID:18626973
- IQSEC2: red, (x-linked; Mental retardation, X-linked 1/78, MIM# 309530, MONDO:0010656; Severe intellectual disability-progressive postnatal microcephaly- midline stereotypic hand movem) PMID:31415821 PMID:20473311
- IER3IP1: green, (biallelic; Microcephaly, epilepsy, and diabetes syndrome, MIM# 614231; Primary microcephaly-epilepsy-permanent neonatal diabetes syndrome, MONDO:0013647) PMID:21835305 PMID:22991235
- ALG14: green, (biallelic; Myasthenic syndrome, congenital, 15, without tubular aggregates 616227; Myopathy, epilepsy, and progressive cerebral atrophy, MIM# 619036) PMID:23404334 PMID:28733338
- MPDZ: green, (biallelic; Hydrocephalus, congenital, 2, with or without brain or eye anomalies- #615219) PMID:28556411 PMID:23240096
- FAP: red, (monoallelic; congenital pulmonary airway malformation MONDO:0016580) PMID:40949908
- SUCLG1: green, (biallelic; Mitochondrial DNA depletion syndrome 9 (encephalomyopathic type with methylmalonic aciduria) MIM#245400) PMID:21093335 PMID:17668387
- CFAP300: green, (biallelic; Ciliary dyskinesia, primary, 38, MIM# 618063) PMID:29727692 PMID:29727693
- DOLK (dolichol kinase): amber, (biallelic; DK1-CDG, MONDO:0012556; Congenital disorder of glycosylation, type Im, MIM# 610768) PMID:17273964 PMID:22242004
- FGF12: red, (monoallelic; Developmental and epileptic encephalopathy 47, MIM# 617166) PMID:32645220 PMID:27164707
- THRB (thyroid hormone receptor beta): amber, (both monoallelic and biallelic (but biallelic mutations cause a more severe disease form); Thyroid hormone resistance, autosomal recessive - MIM#274300; Thyroid hormone resistance - MIM#188570) PMID:35130567 PMID:30430796
- UNC80: amber, (biallelic; Hypotonia, infantile, with psychomotor retardation and characteristic facies 2, MIM# 616801; MONDO:0014777) PMID:26708751 PMID:26708753
- ITGAV: green, (biallelic; Neurodevelopmental disorder with speech delay and behavioural abnormalities, MIM# 621372) PMID:39526957
- KNL1: green, (biallelic; Microcephaly 4, primary, autosomal recessive, OMIM:604321; Microcephaly 4, primary, autosomal recessive, MONDO:0011437) PMID:26626498 PMID:26621532
- COLEC11 (collectin subfamily member 11): green, (biallelic; 3MC syndrome 2, MIM# 265050) PMID:21258343 PMID:26789649
- LARP7 (La ribonucleoprotein 7, transcriptional regulator): green, (biallelic; Alazami syndrome, MIM# 615071; Microcephalic primordial dwarfism, Alazami type MONDO:0014031) PMID:22865833 PMID:21937992
- RIT1: green, (monoallelic; Noonan syndrome 8, MIM# 615355) PMID:30712878 PMID:28425981
- FAR1: green, (both monoallelic and biallelic; Peroxisomal fatty acyl-CoA reductase 1 disorder, MIM#616154; Cataracts, spastic paraparesis, and speech delay, MIM#619338) PMID:25439727 PMID:33239752
- CTDP1: green, (biallelic; Congenital cataracts, facial dysmorphism, and neuropathy, MIM# 604168) PMID:20301787 PMID:14517542
- AP4M1: green, (biallelic; Spastic paraplegia 50, autosomal recessive, MIM# 612936) PMID:19559397 PMID:21937992
- PRMT7: green, (biallelic; Short stature, brachydactyly, intellectual developmental disability, and seizures, OMIM #617157) PMID:26437029 PMID:27718516
- UMPS: green, (biallelic; Orotic aciduria MIM# 258900) PMID:9042911 PMID:33489760
- TOP3A (DNA topoisomerase III alpha): green, (biallelic; Microcephaly, growth restriction, and increased sister chromatid exchange 2, MIM# 618097) PMID:30193137 PMID:30057030
- CTNNB1: green, (monoallelic; Neurodevelopmental disorder with spastic diplegia and visual defects , MIM#615075) PMID:23033978 PMID:24614104
- PNKP: green, (biallelic; Microcephaly, seizures, and developmental delay, MIM#613402) PMID:23224214 PMID:20118933
- ACADM: red, (biallelic; Acyl-CoA dehydrogenase, medium chain, deficiency of, MIM# 201450)
- FKBP10: green, (biallelic; Bruck syndrome 1, MONDO:0009806; Osteogenesis imperfecta, type XI, OMIM:610968) PMID:20696291 PMID:20362275
- BRIP1: green, (biallelic; Fanconi anemia, complementation group J, MIM# 609054)
- MPI (mannose phosphate isomerase): red, (biallelic; MPI-CDG, MONDO:0011257; Congenital disorder of glycosylation, type Ib, OMIM:602579) PMID:12414827 PMID:9585601
- WAC: red, (monoallelic; Desanto-Shinawi syndrome, MIM# 616708) PMID:26264232
- GNPTG: red, (biallelic; Mucolipidosis III gamma, MIM# 252605; MONDO:0009652) PMID:10712439 PMID:19370764
- ACTA2: green, (monoallelic; Multisystemic smooth muscle dysfunction syndrome - MIM# 613834) PMID:20734336 PMID:29300374
- KBTBD2: green, (biallelic; neurodevelopmental disorder MONDO:0700092, KBTBD2-related) PMID:39313616
- WDR35: green, (biallelic; Short-rib thoracic dysplasia 7 with or without polydactyly, MIM#614091; MONDO:0013569) PMID:21473986
- INTS13: green, (biallelic; Oral-facial-digital syndrome, MONDO:0015375, INTS13-related)
- SETD1A: red, (monoallelic; Epilepsy, early-onset, with or without developmental delay, MIM# 618832; Neurodevelopmental disorder with speech impairment and dysmorphic facies, MIM# 619056) PMID:31197650 PMID:32346159
- NUAK1: amber, (biallelic; Syndromic disease, MONDO: 0002254)
- SOX18: green, (both monoallelic and biallelic; Hypotrichosis-lymphedema-telangiectasia syndrome, MIM# 607823; Hypotrichosis-lymphedema-telangiectasia-renal defect syndrome, MIM# 137940) PMID:12740761 PMID:26631803
- SCARF2: green, (biallelic; Van den Ende-Gupta syndrome, MIM# 600920) PMID:20887961 PMID:23808541
- GAMT: red, (biallelic; Cerebral creatine deficiency syndrome 2 MIM#612736)
- PRKACA: green, (monoallelic; Cardioacrofacial dysplasia 1, MONDO:0030876) PMID:33058759 PMID:31130284
- GPX4: green, (biallelic; Spondylometaphyseal dysplasia, Sedaghatian type MIM#250220) PMID:24706940 PMID:32827718
- HNRNPH2: green, (x-linked; Intellectual developmental disorder, X-linked, syndromic, Bain type MIM#300986) PMID:34907471 PMID:33728377
- FGF3: green, (biallelic; Deafness, congenital with inner ear agenesis, microtia, and microdontia, MIM#610706) PMID:21480479 PMID:21306635
- CFAP52: green, (biallelic; Heterotaxy, visceral, 10, autosomal, with male infertility, MIM#619607) PMID:33139725
- KIF26A: green, (biallelic; Cortical dysplasia, complex, with other brain malformations 11, MIM# 620156) PMID:36564622
- ZNF3: red, (biallelic; Hydrocephaly; Facial cleft) PMID:32732226
- ALDH1A3: green, (biallelic; Microphthalmia, isolated 8, MIM# 615113) PMID:23312594 PMID:23591992
- RPL10: green, (x-linked; Intellectual disability, X-linked, syndromic, 35, MONDO:0030908; Mental retardation, X-linked, syndromic, 35, OMIM:300998) PMID:25316788 PMID:26290468
- SRY (sex determining region Y): green, (x-linked; 46XY sex reversal 1, OMIM #400044; 46XX sex reversal 1, OMIM #400045) PMID:1570829 PMID:1734522
- IGFBP7: red, (biallelic; Retinal arterial macroaneurysm with supravalvular pulmonic stenosis MIM#614224) PMID:34519236 PMID:31730227
- PDGFRB: green, (monoallelic; Premature aging syndrome, Penttinen type, MIM# 601812)
- TCTN2: green, (biallelic; Joubert syndrome 24, MIM# 616654; MONDO:0014724) PMID:21462283 PMID:21565611
- HOXB6: red, (monoallelic; Hypospadias) PMID:17003840 PMID:22371315
- ALDOB (aldolase, fructose-bisphosphate B): red, (biallelic; Fructose intolerance, hereditary, MIM#229600)
- CHRNB1: green, (both monoallelic and biallelic; Myasthenic syndrome, slow-channel congenital, 601462 Myasthenic syndrome, congenital, 2A, slow-channel, 616313; Myasthenic syndrome, congenital, 2C, associated ) PMID:8872460 PMID:8651643
- DNAAF1: green, (biallelic; Ciliary dyskinesia, primary, 13, MIM# 613193) PMID:19944400 PMID:19944405
- CEP152: green, (biallelic; Microcephaly 9, primary, autosomal recessive, MIM# 614852; MONDO:0013923) PMID:20598275 PMID:22775483
- EFNA4: red, (monoallelic; Craniosynostosis) PMID:16540516 PMID:19201948
- MAN2C1: green, (biallelic; Congenital disorder of deglycosylation 2, MIM# 619775) PMID:35045343
- ACO2 (aconitase 2): amber, (biallelic; Infantile cerebellar-retinal degeneration, MIM# 614559) PMID:22405087 PMID:25351951
- GPSM2: green, (biallelic; Chudley-McCullough syndrome, MIM# 604213) PMID:20602914 PMID:22578326
- AHDC1: green, (monoallelic; Xia-Gibbs syndrome, MIM# 615829; AHDC1-related intellectual disability, obstructive sleep apnoea, mild dysmorphism syndrome MONDO:0014358) PMID:24791903 PMID:27148574
- EXPH5: red, (biallelic; Epidermolysis bullosa simplex 4, localized or generalized intermediate, autosomal recessive, OMIM #615028) PMID:23176819 PMID:32176379
- DDC: red, (biallelic; Aromatic L-amino acid decarboxylase deficiency, OMIM:608643; Aromatic L-amino acid decarboxylase deficiency, MONDO:0012084) PMID:30799092
- SEC24D: green, (biallelic; Cole-Carpenter syndrome 2, MIM# 616294) PMID:30462379 PMID:27942778
- DNMT3B: green, (biallelic; Immunodeficiency-centromeric instability-facial anomalies syndrome 1, MIM# 242860) PMID:11837609 PMID:17893117
- FOXJ1: green, (monoallelic; Ciliary dyskinesia, primary, 43 - MIM# 618699) PMID:31630787
- DNM1: red, (both monoallelic and biallelic; Developmental and epileptic encephalopathy 31A, autosomal dominant, MIM# 616346; Developmental and epileptic encephalopathy 31B, autosomal recessive, MIM# 62035) PMID:25262651 PMID:27066543
- ALAD: red, (biallelic; Porphyria, acute hepatic , MIM#612740)
- ACAD9: green, (biallelic; Mitochondrial complex I deficiency, nuclear type 20, MIM# 611126) PMID:26475292
- WNT7B: green, (biallelic; Pulmonary hypoplasia, Diaphragmatic anomalies, Anophthalmia/microphthalmia and Cardiac defects syndrome; Multiple congenital anomalies/dysmorphic features syndr) PMID:35790350
- TBXAS1: red, (biallelic; Ghosal haematodiaphyseal syndrome (MIM#231095))
- GJA3: green, (monoallelic; Cataract 14, multiple types MIM#601885)
- SMAD6: green, (monoallelic; Aortic valve disease 2 - MIM#614823; {Craniosynostosis 7, susceptibility to} - MIM#617439) PMID:22275001 PMID:31138930
- IFT43: green, (biallelic; Short-rib thoracic dysplasia 18 with polydactyly, MIM# 617866; Cranioectodermal dysplasia 3, MIM# 614099) PMID:28400947 PMID:21378380
- ABCC9: green, (monoallelic; Hypertrichotic osteochondrodysplasia, MIM# 239850)
- SPTA1: green, (both monoallelic and biallelic; Spherocytosis type 3 #270970; Elliptocytosis-2 #130600) PMID:34132406 PMID:35483216
- AGK: green, (biallelic; Sengers syndrome, MIM#212350)
- PROP1: red, (biallelic; Pituitary hormone deficiency, combined, 2- #262600) PMID:15941866 PMID:11549703
- L1CAM: green, (x-linked; Hydrocephalus due to aqueductal stenosis, MIM# 307000) PMID:30712878 PMID:28425981
- SOX3: amber, (x-linked; Panhypopituitarism, X-linked, OMIM:312000; Panhypopituitarism, X-linked, MONDO:0010712) PMID:29175558 PMID:30125608
- AGTR1: green, (biallelic; Renal tubular dysgenesis, MIM# 267430) PMID:16116425
- WDR81: amber, (biallelic; Hydrocephalus, congenital, 3, with brain anomalies, MONDO:0054794; Hydrocephalus, congenital, 3, with brain anomalies, OMIM:617967) PMID:28556411
- MAFB: amber, (monoallelic; Multicentric carpotarsal osteolysis syndrome (MIM#166300)) PMID:23956186 PMID:30208859
- TMEM231: green, (biallelic; Joubert syndrome 20, MIM# 614970; MONDO:0013994) PMID:23012439 PMID:23349226
- SCLT1: green, (biallelic; Orofaciodigital syndrome type IX; Senior-Loken syndrome) PMID:28486600 PMID:30425282
- SLC9A6: red, (x-linked; Mental retardation, X-linked syndromic, Christianson type, MIM# 300243; MONDO:0010278) PMID:18342287 PMID:19377476
- RSPO2: green, (biallelic; Tetraamelia syndrome 2, MIM# 618021) PMID:29769720 PMID:32457899
- SOST: green, (both monoallelic and biallelic; Sclerosteosis 1, OMIM#269500; Craniodiaphyseal dysplasia, OMIM#122860)
- PGM1: green, (biallelic; Congenital disorder of glycosylation, type It 614921) PMID:24499211 PMID:33342467
- RBM10: green, (x-linked; Tarp syndrome, MONDO:0010711; TARP syndrome, OMIM:311900) PMID:20451169 PMID:24259342
- KCTD1: amber, (monoallelic; Scalp-ear-nipple syndrome MIM#181270) PMID:23541344 PMID:31324836
- ACTA1: green, (both monoallelic and biallelic; Myopathy, actin, congenital, with excess of thin myofilaments, MIM#161800; Nemaline myopathy 3, MIM#161800) PMID:30266093
- PEX19: green, (biallelic; Peroxisome biogenesis disorder 12A (Zellweger), MIM# 614886) PMID:21031596
- SLC4A4: red, (biallelic; Renal tubular acidosis, proximal, with ocular abnormalities (MIM#604278)) PMID:16636648 PMID:10545938
- SMCHD1: green, (monoallelic; Bosma arhinia microphthalmia syndrome (MIM#603457)) PMID:28067911 PMID:31243061
- HYAL1: red, (biallelic; Mucopolysaccharidosis type IX, MIM# 601492; MONDO:0011093) PMID:10339581 PMID:18344557
- ALDH5A1: red, (biallelic; Succinic semialdehyde dehydrogenase deficiency, MIM# 271980) PMID:14635103
- ESCO2: green, (biallelic; Juberg-Hayward syndrome, MIM# 216100; Roberts-SC phocomelia syndrome, MIM#268300) PMID:19574259 PMID:19574259
- FGFR3: green, (monoallelic; LADD syndrome, MIM#149730; Achondroplasia, MIM# 100800)
- CRYGC: green, (monoallelic; Cataract 2, multiple types, MIM# 604307) PMID:10521291 PMID:10914683
- ARPC4: red, (monoallelic; neurodevelopmental disorder, ARPC4-related MONDO#0700092) PMID:35047857
- EMX2: red, (monoallelic; Schizencephaly, MIM# 269160) PMID:8528262 PMID:9359037
- PAK2: red, (monoallelic; ?Knobloch syndrome 2 MIM#618458)
- TBC1D24: green, (biallelic; DOORS syndrome MIM#220500) PMID:25719194
- PLAG1: green, (monoallelic; Silver-Russell syndrome 4, OMIM:618907; Silver-russell syndrome 4, MONDO:0030118) PMID:28796236 PMID:29913240
- DNM2: red, (biallelic; Lethal congenital contracture syndrome 5, MIM#615368)
- ANGPT2: green, (both monoallelic and biallelic (but biallelic mutations cause a more severe disease form); Hydrops fetalis, MONDO:0015193; Lymphatic malformation-10, MIM#619369) PMID:34876502 PMID:32908006
- SOS2: green, (monoallelic; Noonan syndrome 9, 616559; Fetal hydrops)
- TRAIP: green, (biallelic; Seckel syndrome 9, MIM#616777) PMID:26595769
- BLOC1S6: red, (biallelic; Hermansky-Pudlak syndrome 9, MIM# 614171) PMID:22461475 PMID:21665000
- CAMTA1 (calmodulin binding transcription activator 1): red, (monoallelic; Cerebellar ataxia, nonprogressive, with mental retardation (614756 AD)) PMID:32157189 PMID:22693284
- SLC6A17: red, (biallelic; Intellectual developmental disorder, autosomal recessive 48, MIM#	616269)
- AMBRA1: green, (monoallelic; Neural tube defects) PMID:32333458 PMID:17589504
- WDR19: green, (biallelic; Nephronophthisis 13, MIM# 614377; Senior-Loken syndrome 8, MIM# 616307) PMID:33946315 PMID:33875766
- HESX1: green, (both monoallelic and biallelic; Septooptic dysplasia, OMIM:182230; Septooptic dysplasia, MONDO:0008428) PMID:11136712
- ADD3: red, (biallelic; Cerebral palsy, spastic quadriplegic, 3 MIM#617008) PMID:23836506 PMID:29768408
- DRC2: red, (biallelic; Ciliary dyskinesia, primary, 27, MIM# 615504) PMID:30166424 PMID:23991085
- DSTYK: red, (both monoallelic and biallelic; Congenital anomalies of kidney and urinary tract 1, MIM# 610805; Spastic paraplegia 23, MIM# 270750) PMID:28157540 PMID:23862974
- TBC1D20: green, (biallelic; Warburg micro syndrome 4, MIM# 615663) PMID:24239381
- RIN2: green, (biallelic; Macrocephaly, alopecia, cutis laxa, and scoliosis, MIM#613075) PMID:19631308 PMID:20424861
- CFAP57: red, (both monoallelic and biallelic; Van der Woude syndrome; primary ciliary dyskinesia like) PMID:21574244 PMID:32764743
- SGCA: red, (biallelic; Muscular dystrophy, limb-girdle, type 2D 608099)
- SYP: red, (x-linked; Intellectual developmental disorder, X-linked 96 (MIM#300802)) PMID:19377476
- WDR91: green, (biallelic; Complex neurodevelopmental disorder MONDO:0100038) PMID:32732226 PMID:38041506
- QRICH1: amber, (monoallelic; Ververi-Brady syndrome, MIM#617982) PMID:28692176 PMID:30281152
- TBX3: green, (monoallelic; Ulnar-mammary syndrome, MIM# 181450; MONDO:0008411) PMID:9207801 PMID:19938096
- MAP2K1: green, (monoallelic; Cardiofaciocutaneous syndrome 3, MIM# 615279) PMID:16439621 PMID:17551924
- PUF60: green, (monoallelic; Verheij syndrome, MIM# 615583) PMID:28327570
- CDH1: green, (monoallelic; Blepharocheilodontic syndrome 1, MIM# 119580) PMID:28301459
- FANCF: green, (biallelic; Fanconi anaemia, complementation group F 603467; MONDO:0011325) PMID:20301575 PMID:10615118
- GLI2: green, (monoallelic; Culler-Jones syndrome, MIM#615849; Holoprosencephaly 9, MIM# 61082) PMID:14581620 PMID:17096318
- PDHB: amber, (biallelic; Pyruvate dehydrogenase E1-beta deficiency, MIM#614111) PMID:26865159 PMID:15138885
- OCRL: green, (x-linked; Lowe syndrome, OMIM:309000; Dent disease 2, OMIM:300555) PMID:33517444
- PPT1: red, (biallelic; Ceroid lipofuscinosis, neuronal, 1, MIM# 256730; MONDO:0009744) PMID:7637805 PMID:9425237
- SZT2: green, (biallelic; Developmental and epileptic encephalopathy 18, MIM #615476) PMID:23932106 PMID:30560016
- ELAC2: green, (biallelic; Combined oxidative phosphorylation deficiency 17, MIM#615440) PMID:23849775 PMID:31045291
- KLHL40: green, (biallelic; Nemaline myopathy 8, autosomal recessive, MIM# 615348) PMID:23746549 PMID:24960163
- CHD4: green, (monoallelic; Sifrim-Hitz-Weiss syndrome MONDO:0014946; Sifrim-Hitz-Weiss syndrome OMIM:617159) PMID:31388190
- KCNT1: red, (monoallelic; Epilepsy, nocturnal frontal lobe, 5 (MIM#615005); Epileptic encephalopathy, early infantile, 14 (MIM#614959)) PMID:23086397 PMID:23086396
- NHS: green, (x-linked; Nance-Horan syndrome, MIM# 302350) PMID:31755796
- SLC20A1: green, (monoallelic; Bladder-Exstrophy-Epispadias Complex (BEEC), MONDO:0017919, SLC20A1-related) PMID:32850778 PMID:27013921
- SET: red, (monoallelic; Mental retardation, autosomal dominant 58, MIM#	618106)
- TCF12: green, (monoallelic; Craniosynostosis 3, MIM# 615314) PMID:23354436
- UBA2: green, (monoallelic; ACCES syndrome, MIM# 619959; Split-Hand/Foot Malformation) PMID:31587267
- PTPN14: green, (biallelic; Lymphedema-posterior choanal atresia syndrome, MONDO:0013324; Choanal atresia and lymphedema, OMIM:613611) PMID:20826270
- CTNND1: green, (monoallelic; Blepharocheilodontic syndrome 2, MIM# 617681) PMID:28301459 PMID:32196547
- GABRB3: red, (monoallelic; Epileptic encephalopathy, early infantile, 43, MIM# 617113) PMID:23934111 PMID:27476654
- IQCB1: red, (biallelic; Senior-Loken syndrome 5 609254)
- TENM3: green, (biallelic; Microphthalmia, isolated, with coloboma 9, MONDO:0014059; Microphthalmia, syndromic 15, MIM#615145) PMID:22766609 PMID:27103084
- MTO1: green, (biallelic; Combined oxidative phosphorylation deficiency 10, MIM# 61702) PMID:26061759 PMID:29331171
- ALDH1B1: red, (monoallelic; Congenital pulmonary airway malformation, MONDO:0016580, ALDH1B1-related) PMID:40988636
- TG: green, (biallelic; Thyroid dyshormonogenesis 3 - MIM#274700) PMID:33832185 PMID:19169491
- MOGS: green, (biallelic; Congenital disorder of glycosylation, type IIb, OMIM:606056; MOGS-CDG, MONDO:0011629) PMID:31925597 PMID:30587846
- ZMYND11: red, (monoallelic; Mental retardation, autosomal dominant 30, MIM# 616083) PMID:32097528
- HPSE2: green, (biallelic; Urofacial syndrome 1 MIM#236730) PMID:25145936 PMID:23313374
- ITGA8: green, (biallelic; Renal hypodysplasia/aplasia 1, OMIM:191830; Renal hypodysplasia/aplasia 1, MONDO:0024519) PMID:24439109 PMID:9054500
- TBL1XR1: amber, (monoallelic; Mental retardation, autosomal dominant 41, MIM# 616944; Pierpont syndrome, MIM# 602342) PMID:26769062 PMID:30365874
- CREB3L1: green, (biallelic; Osteogenesis imperfecta, type XVI, 616229) PMID:24079343 PMID:28817112
- DSP: green, (both monoallelic and biallelic; Dilated cardiomyopathy with woolly hair, keratoderma, and tooth agenesis, MIM# 615821; Cardiomyopathy, dilated, with woolly hair and keratoderma, MIM# 605676) PMID:30993396 PMID:16467215
- CLCN7: green, (both monoallelic and biallelic; Hypopigmentation, organomegaly, and delayed myelination and development, MIM# 618541; Osteopetrosis, autosomal recessive 4, MIM# 611490) PMID:31155284
- MUSK: green, (biallelic; Fetal akinesia deformation sequence 1, MIM# 208150; MONDO:0100101) PMID:25537362 PMID:25612909
- HERC1: green, (biallelic; Macrocephaly, dysmorphic facies, and psychomotor retardation - MIM#617011) PMID:28323226 PMID:27108999
- NACC1: green, (monoallelic; Neurodevelopmental disorder with epilepsy, cataracts, feeding difficulties, and delayed brain myelination delayed brain myelination, MIM# 617393)) PMID:28132692
- HNF1B: green, (monoallelic; Renal cysts and diabetes syndrome, MIM# 137920)
- DNAL1 (dynein axonemal light chain 1): amber, (biallelic; Ciliary dyskinesia, primary, 16, MIM# 614017) PMID:21496787
- GMPPB: green, (biallelic; Muscular dystrophy-dystroglycanopathy (congenital with brain and eye anomalies), type A, 14 615350)
- TRAP1: green, (biallelic; Syndromic disease, MONDO:0002254, TRAP1-related) PMID:24152966
- EEF2: green, (monoallelic; Neurodevelopmental disorder; macrocephaly) PMID:33355653
- SPTBN2 (spectrin beta, non-erythrocytic 2): red, (both monoallelic and biallelic; Spinocerebellar ataxia 5 (MIM#600224); Spinocerebellar ataxia, autosomal recessive 14 (MIM#615386)) PMID:28636205 PMID:29196973
- EXOSC3: green, (biallelic; Pontocerebellar hypoplasia, type 1B 614678) PMID:22544365 PMID:25149867
- EXOSC5: green, (biallelic; Cerebellar ataxia, brain abnormalities, and cardiac conduction defects - MIM#619576) PMID:32504085 PMID:29302074
- PHOX2B: green, (monoallelic; Central hypoventilation syndrome, congenital, 1, with or without Hirschsprung disease, OMIM #209880) PMID:14608649 PMID:15657873
- TOE1: green, (biallelic; Pontocerebellar hypoplasia, type 7, OMIM:614969; Pontocerebellar hypoplasia type 7, MONDO:0013993) PMID:28092684
- SERPINA11: red, (biallelic; pericardial effusion; pleural effusion) PMID:38831697
- LAMA1: green, (biallelic; Poretti-Boltshauser syndrome, MIM# 615960) PMID:34423300
- SIRT6: amber, (biallelic; syndromic disease, MONDO:0002254, SIRT6-related) PMID:29555651 PMID:30135584
- FOXP4: amber, (monoallelic; multiple congenital abnormalities; Neurodevelopmental disorder) PMID:33110267
- COL6A1: green, (both monoallelic and biallelic; Bethlem myopathy 1, MIM# 158810; Ullrich congenital muscular dystrophy 1, MIM# 254090)
- COL4A1: green, (monoallelic; Brain small vessel disease with or without ocular anomalies, MIM#175780; Porenecphaly) PMID:30266093 PMID:32732225
- EIF3B: green, (monoallelic; Syndromic disease (MONDO:0002254), EIF3B-related) PMID:41033306
- KIDINS220: green, (biallelic; Spastic paraplegia, intellectual disability, nystagmus, and obesity OMIM:617296; cerebral ventriculomegaly) PMID:33205811 PMID:28934391
- EIF3F: green, (biallelic; Intellectual developmental disorder, autosomal recessive 67- MIM#618295) PMID:33736665
- VPS33B: green, (biallelic; Arthrogryposis, renal dysfunction, and cholestasis 1 (MIM#208085)) PMID:31240160 PMID:31777725
- SMARCC1: green, (monoallelic; Corpus callosum abnormalities; Aqueductal stenosis) PMID:29983323 PMID:32732226
- FBXW11: green, (monoallelic; Neurodevelopmental, eye, jaw, and digital syndrome (NDEJD), MIM#618914)
- GUCY2C: green, (biallelic; Meconium ileus, MIM# 614665) PMID:22521417 PMID:33883099
- HRAS: green, (monoallelic; Costello syndrome, MIM# 218040) PMID:28425981 PMID:16329078
- NKX2-6 (NK2 homeobox 6): green, (biallelic; Conotruncal heart malformations - MIM#217095; Persistent truncus arteriosus - MIM#217095) PMID:24421281 PMID:15649947
- SMARCA4: green, (monoallelic; Coffin-Siris syndrome 4, MIM# 614609) PMID:33461977
- WRAP53 (WD repeat containing antisense to TP53): red, (biallelic; Dyskeratosis congenita, autosomal recessive 3, OMIM #613988) PMID:21205863 PMID:32303682
- UQCRQ (ubiquinol-cytochrome c reductase complex III subunit VII): red, (biallelic; Mitochondrial complex III deficiency, nuclear type 4, MIM #615159) PMID:18439546
- POLD1: green, (monoallelic; Mandibular hypoplasia, deafness, progeroid features, and lipodystrophy syndrome 615381) PMID:23770608
- SON: green, (monoallelic; ZTTK syndrome, MIM# 617140) PMID:27545680 PMID:27545676
- SCYL1: red, (biallelic; Spinocerebellar ataxia, autosomal recessive 21, MIM#	616719)
- CFAP45: green, (biallelic; Heterotaxy, visceral, 11, autosomal, with male infertility, MIM#619608)
- CACNA1A: red, (monoallelic; Developemental and epileptic encephalopathy 42, MIM# 617106; Episodic ataxia, type 2, MIM# 108500)
- ABCD4 (ATP binding cassette subfamily D member 4): amber, (biallelic; Methylmalonic aciduria and homocystinuria, cblJ type, MIM# 614857) PMID:22922874 PMID:31113616
- RASGRP2: red, (biallelic; Bleeding disorder, platelet-type, 18 - MIM#615888) PMID:28637664 PMID:28726538
- VDR: red, (biallelic; Rickets, vitamin D-resistant, type IIA, MIM#	277440)
- MEGF10: green, (biallelic; Myopathy, areflexia, respiratory distress, and dysphagia, early-onset (MIM#614399)) PMID:22101682 PMID:22371254
- CHKA: red, (biallelic; Neurodevelopmental disorder with microcephaly, movement abnormalities, and seizures, MIM#620023) PMID:35202461
- HSPA9: green, (both monoallelic and biallelic; Even-plus syndrome - MIM#616854; Anemia, sideroblastic, 4- #182170) PMID:26598328 PMID:32869452
- MBTPS1: green, (biallelic; Skeletal dysplasia, no OMIM #) PMID:32420688
- TCF4: green, (monoallelic; Pitt-Hopkins syndrome, MIM# 610954) PMID:18728071 PMID:22934316
- DNAI2: green, (biallelic; Ciliary dyskinesia, primary, 9, with or without situs inversus, MIM#612444) PMID:18950741 PMID:23261302
- HBA2: green, (biallelic; Thalassaemia, alpha-, 604131; Fetal hydrops)
- MYF5: green, (biallelic; Ophthalmoplegia, external, with rib and vertebral anomalies, MONDO:0032565) PMID:38927634 PMID:35186005
- IFT54: green, (biallelic; Senior-Loken syndrome 9, MIM# 616629; MONDO:0014712) PMID:26487268 PMID:18364699
- AIMP1: green, (biallelic; Leukodystrophy, hypomyelinating, 3, MIM# 260600) PMID:26173967 PMID:21092922
- TBCK: green, (biallelic; Hypotonia, infantile, with psychomotor retardation and characteristic facies 3, MIM# 616900) PMID:27040692 PMID:30103036
- EEF1A2: red, (monoallelic; Mental retardation, autosomal dominant 38, MIM# 616393; MONDO:0014617) PMID:24697219 PMID:32196822
- CRIPT: green, (biallelic; Short stature with microcephaly and distinctive facies (MIM#615789); Rothmund-Thomson syndrome MONDO:0010002) PMID:24389050 PMID:27250922
- ALG3: green, (biallelic; Congenital disorder of glycosylation, type Id, MIM# 601110) PMID:16006436
- ZNF462: green, (monoallelic; Weiss-Kruszka syndrome; OMIM#618619) PMID:31361404 PMID:28513610
- PRRT2: red, (both monoallelic and biallelic; Convulsions, familial infantile, with paroxysmal choreoathetosis, MIM# 602066; Episodic kinesigenic dyskinesia 1, MIM# 128200) PMID:23352743 PMID:25595153
- CCDC32: green, (biallelic; Cardiofacioneurodevelopmental syndrome (CFNDS), MIM#619123) PMID:32307552
- CSNK2A1: green, (monoallelic; Okur-Chung neurodevelopmental syndrome, MIM# 617062) PMID:27048600 PMID:29240241
- PDSS1: red, (biallelic; Coenzyme Q10 deficiency, primary, 2 MIM#614651) PMID:17332895 PMID:22494076
- SDHA: amber, (biallelic; Cardiomyopathy, dilated, 1GG (MIM#613642); Mitochondrial complex II deficiency, nuclear type 1 (MIM#252011)) PMID:20551992 PMID:22972948
- DNAJC19 (DnaJ heat shock protein family (Hsp40) member C19): green, (biallelic; 3-methylglutaconic aciduria, type V 610198) PMID:16055927 PMID:17244376
- GATA1: green, (x-linked; Anaemia, X-linked, with/without neutropaenia and/or platelet abnormalities, MIM#300835) PMID:10700180
- ASPM (assembly factor for spindle microtubules): green, (biallelic; Microcephaly 5, primary, autosomal recessive, MIM#608716) PMID:29243349 PMID:19028728
- GNS: green, (biallelic; Mucopolysaccharidosis type IIID, MIM# 252940; Sanfilippo syndrome type D, MONDO:0009658) PMID:12573255 PMID:12624138
- KLF1: green, (both monoallelic and biallelic; Dyserythropoietic anaemia, congenital, type IV MIM#613673; Anaemia, congenital dyserythropoietic, type IVb, MIM#620969) PMID:21055716 PMID:33339573
- B3GLCT: green, (biallelic; Peters-plus syndrome, MIM#261540) PMID:29096039 PMID:18199743
- SUZ12: green, (monoallelic; Imagawa-Matsumoto syndrome #618786) PMID:30019515 PMID:28229514
- AMOTL1: green, (monoallelic; Craniofaciocardiohepatic syndrome, MIM# 621192) PMID:36751037
- PEX2: green, (biallelic; Peroxisome biogenesis disorder 5A (Zellweger), MIM# 614866) PMID:21031596
- ATIC (5-aminoimidazole-4-carboxamide ribonucleotide formyltransferase/IMP cyclohydrolase): green, (biallelic; AICA-ribosiduria due to ATIC deficiency, MIM# 608688) PMID:15114530 PMID:32557644
- OXR1: amber, (biallelic; Cerebellar hypoplasia/atrophy, epilepsy, and global developmental delay - MIM#213000)
- SLC25A19: red, (biallelic; Microcephaly, Amish type, OMIM:607196; Amish lethal microcephaly, MONDO:0011790) PMID:31506564 PMID:31295743
- DYNC2I1: green, (biallelic; Short-rib thoracic dysplasia 8 with or without polydactyly, MIM# 615503) PMID:23910462 PMID:29271569
- ACVR2B: red, (monoallelic; Heterotaxy, visceral, 4, autosomal 613751) PMID:9916847 PMID:30622330
- TSPAN7: red, (x-linked; Intellectual developmental disorder, X-linked 58, MIM# 300210)
